Organism: Homo sapiens
Source: miEAA, miRWalk GO mature

microRNAs (3):
hsa-miR-106b-5p, hsa-miR-124-3p, hsa-miR-26b-5p

microRNA set: GO0009235 cobalamin metabolic process
